Hystrix brachyura: curated Gene Ontology annotations
Source: UniProt-GOA
Evidence codes: ISS sequence or structural similarity

melanosome organization (biological process, GO:0032438)
- APOE (Apolipoprotein E): involved in, ISS

extracellular exosome (cellular component, GO:0070062)
- APOE: located in, ISS

extracellular region (cellular component, GO:0005576)
- APOE: located in, ISS

extracellular vesicle (cellular component, GO:1903561)
- APOE: located in, ISS

multivesicular body, internal vesicle (cellular component, GO:0097487)
- APOE: located in, ISS
